GO term: meiotic strand invasion
Species: Candida parapsilosis CDC317
Database: Gene Ontology annotations
Description: The cell cycle process in which the nucleoprotein complex (composed of the broken single-strand DNA and the recombinase) searches and identifies a region of homology in intact duplex DNA. The broken single-strand DNA displaces the like strand and forms Watson-Crick base pairs with its complement, forming a duplex in which each strand is from one of the two recombining DNA molecules. This occurs during meiosis.
Identifier: GO:0000708
Parent terms: is a DNA strand invasion; is a meiosis I cell cycle process
Child terms with annotated genes: meiotic strand invasion involved in reciprocal meiotic recombination (2)
Aspect: biological process
Evidence codes: IEA electronic annotation

Genes annotated directly (1):
- RAD51 (recombinase): acts upstream of or within, IEA

Further genes annotated to more specific terms (2):
CPAR2_204410 DLH1
